SW13
Homo sapiens, Harmonizome dataset COSMIC Cell Line Gene Mutation Profiles

Set type: cell line
Association: gene-cell line associations by mutation of gene in cell line
Measurement: gene mutation by data aggregation

Genes (577):
A2M, AACS, AARS2, AASDH, ABCA13, ABCA3, ABCA4, ABCB1, ABCB11, ABCC8, ABCG2, ABTB1, ACACA, ACCSL, ACOD1, ACP4, ACTN2, ADAM21, ADAMTSL2, ADCK1, ADCY9, ADGRB3, ADGRG4, ADGRL3, AFF2,
AGBL5, AGFG2, AIFM1, AKAP10, AKR7A2, ALDH1L2, ALOX5, ANK2, ANKRD36, ANKRD6, APC, APEX2, ARFGAP1, ARHGEF38, ARPP21, ASCC3, ASTN1, ASXL3, ATMIN, ATP2B3, ATRIP, AVPR2, BAZ2B, BCL2L1, BLTP3B,
BRINP3, BRS3, BTBD16, BTBD6, BTNL8, C3, CACNA1E, CACNB2, CALHM5, CAMK2G, CAPRIN1, CARD17P, CARF, CARMIL2, CATSPER1, CBLN2, CBS, CC2D2A, CCDC102B, CCDC86, CCDC92, CCNJ, CD200, CD93, CD96,
CDC37P1, CDHR5, CDKN1A, CEACAM16, CEP152, CEP170, CEP89, CFAP44, CHD6, CHD7, CHIA, CHRNA4, CHST15, CIITA, CKMT1B, CLCA1, CLCA2, CLCA4, CLTC, CLVS1, CNPPD1, CNTNAP5, COA7, COL12A1, COL2A1,
COL4A3, COL5A2, COL6A3, COL6A5, CPNE3, CPXCR1, CRB1, CREG1, CRMP1, CRNN, CRYBA2, CSGALNACT1, CSMD3, CSNK1A1, CSPG5, CSPP1, CSTF1, CSTF2, CTSL3P, CUBN, CYP3A43, CYP4Z1, DACT1, DBF4, DCAF12L1,
DCC, DCTN1, DDO, DDR2, DDX54, DDX55, DENND2A, DENND2C, DIAPH3, DLG1, DNAH1, DNAH17, DNAH8, DNAH9, DNAI4, DNM1L, DOCK10, DOCK3, DPM1, DYNC1H1, DYNC2H1, EDEM3, EEA1, EFS, EGLN2,
EGR1, ELSPBP1, EN2, ENO2, EP400, EPHX1, EPX, ESYT2, ETS1, EVX1, FAAH, FBN1, FBN2, FBXO4, FCRL2, FCSK, FEM1B, FGD5, FGFR3, FHL5, FHOD1, FILIP1, FLG, FMN2, FMR1NB,
FOLR1, FOXN1, FREM1, FRG2, FSD2, FTCD, G6PD, GAB4, GALNT13, GATA2, GBP6, GCNT7, GDF6, GFRA1, GIT1, GJA4, GLI2, GLYAT, GLYR1, GNB2, GNL3L, GNPTG, GP2, GPC5, GPR152,
GPR179, GPR75, GRIN2A, GRK6, GRM5, GRPEL2, GSTM4, H1-1, H1-6, H4C5, HDHD3, HERC2, HGS, HHIPL1, HIVEP3, HLA-A, HMX3, HS3ST6, HSP90AA1, HTR2C, HUWE1, HYDIN, IGDCC4, IL13RA1, IL17RA,
IL20RA, IL2RG, IL6ST, INTU, IQSEC3, IRGC, ITGAL, IVL, JMJD1C, KBTBD12, KBTBD4, KCNJ5, KDM4C, KIAA1958, KIF1B, KIF20B, KIF25, KIF26A, KIF2B, KIF4A, KIF4B, KIR3DL3, KNDC1, KNTC1, KRABD3,
KRABD4, KRT83, KRT9, KRTAP10-5, KRTAP10-6, KRTAP4-6, KRTAP4-9, LAMB1, LCA10, LGI1, LILRA3, LMO4, LNX1, LRP5, LRRC24, LRRC63, LRRIQ3, LRRIQ4, LRRK2, MAD1L1, MAGEA10, MAGEC2, MAGI2, MAN2A1, MAP1A,
MAP2, MARCO, MARF1, MATK, MDH2, MECP2, MED12L, MED16, MEGF8, METTL17, MKI67, MMRN2, MNMIP1, MRPL39, MSLNL, MTFR2, MTOR, MUC12, MUC17, MUC2, MUC21, MUC4, MUC5AC, MUC5B, MYH1,
MYH10, MYH14, MYH4, MYO16, MYOM1, MYOM3, MYPN, MYT1, NAA60, NAB2, NACA, NAPSB, NCAM2, NECAB1, NHLH1, NIBAN1, NIPAL3, NKTR, NKX2-5, NLRP1, NLRP2, NOBOX, NOL4, NOS1, NOS1AP,
NPBWR2, NPHP3, NR2F2, NRDC, NTNG1, NUDT18, OBSCN, OFCC1, OPN1LW, OR14J1, OR14K1, OR2A2, OR2AK2, OR2H1, OR2K2, OR2T34, OR51Q1, OR5H2, OR5T3, OR5W2, OR6C76, OR6T1, OR8B12, ORM1, OS9,
OSBP2, OSBPL6, OTULINL, OTX1, OVGP1, OXT, PACRG, PAGE4, PAK5, PAPPA2, PARP8, PAXBP1, PCDH12, PCDH15, PCDH9, PCDHB11, PCDHB18P, PCDHB8, PCNT, PCSK2, PCSK6, PDE3A, PDE4B, PDE6C, PDIA4,
PDSS2, PGLYRP3, PHKA1, PHLDB2, PI4KA, PILRB, PKD1, PKHD1, PKHD1L1, PLCXD2, PLEKHA7, PLEKHM2, PLPPR5, PLS3, POC5, POM121, PPL, PPM1N, PRAMEF2, PRDM16, PRELID2, PRKRA, PRRC2A, PRSS23, PTPRC,
PTPRN2, PYGB, RALGAPA2, RANBP2, RAP2B, RAPGEFL1, RBBP6, RBM5, RBMXL3, REG1B, RELN, REPIN1, RFC2, RFC3, RGS22, RHPN2, RIN3, RNFT2, ROS1, RP1L1, RPP30, RRAD, RRAGB, RRP12, RSF1,
RTL8B, RTP1, RYR2, SAMD11, SCAMP2, SCN10A, SELP, SEMA4D, SERF2, SERPINA5, SFSWAP, SFXN2, SGIP1, SHCBP1, SI, SIGLEC7, SIRT6, SKIC3, SLC14A2, SLC16A9, SLC22A20P, SLC35D1, SLC35D3, SLC6A8, SLC7A10,
SLC7A2, SLCO1B1, SLIT3, SLITRK2, SLITRK5, SMARCA4, SMARCC1, SMPD4, SNAP91, SNX29P2, SON, SP140, SPATA31F1, SPHK1, SPTBN5, SRA1, SREBF2, SRSF11, SRSF9, SSTR4, ST6GALNAC2, STAB2, STING1, STK17B, STK36,
STK39, STX17, SULT1C4, SYNE1, SYNGAP1, SYT15, SYTL2, TAAR6, TANC1, TAT, TBC1D1, TBC1D2B, TBCD, TDH, TDRD6, TECPR1, TENM1, TGFBRAP1, THOC2, THSD1, TIMM44, TJAP1, TJP1, TLE1, TMC5,
TMEM108, TMEM132C, TMEM14A, TMEM225, TMEM38B, TMEM62, TNFSF15, TNN, TNS4, TOR1AIP1, TOX2, TP53, TREH, TRIM17, TRIM2, TRIM24, TRO, TROAP, TSGA10, TSHR, TTC31, TTC38, TTLL10, TTN, TUB,
TYR, UACA, UBE4A, UNC80, USH1G, USH2A, USP25, UTP6, VCL, VPS11, VPS13B, VPS13D, VPS33A, VPS37D, VWA5A, VWA8, VWC2L, WDFY4, WDR11, WHRN, WIPF2, WNK3, WNK4, WNT1, WRN,
WWP1, XAGE3, YLPM1, ZBP1, ZBTB16, ZBTB41, ZFHX4, ZKSCAN2, ZNF185, ZNF215, ZNF273, ZNF311, ZNF350, ZNF436, ZNF536, ZNF639, ZNF66, ZNF662, ZNF670, ZNF746, ZNF786, ZP1, ZP3, ZSCAN10, ZSCAN5A,
ZSWIM8, ZYG11B
